chronic obstructive pulmonary disease
Danio rerio, Alliance of Genome Resources disease annotations

An obstructive lung disease that is a chronic and progressive disorder of small airways in the lungs and that is characterized by irreversible airflow obstruction, typically identified by reductions in quantitative spirometric indices, induced forced expiratory volume at 1 second (FEV1) and the ratio of FEV1 to forced vital capacity (less than 0.7 is diagnostic of COPD). Lung volume is increased and pulmonary hypertension may occur. The pathologic changes result in the disruption of the airflow in the bronchial airways. Signs and symptoms include shortness of breath, wheezing, productive cough and chest tightness. COPD is a consequence (an end result) of chronic bronchitis, emphysema or both.

Identifier: DOID:3083
Synonyms: Chronic Airflow Obstruction; Chronic Airflow Obstructions; Chronic Obstructive Airway Disease; Chronic Obstructive Lung Disease; COAD; COLD
Parent terms: is a obstructive lung disease
Child terms with annotated genes: pulmonary emphysema (61)
Evidence codes: IEA electronic annotation

Associated genes (270):
- sftpba: implicated via orthology, IEA based on SFTPB (Hsa)
- ptger2a: implicated via orthology, IEA based on PTGER2 (Hsa)
- keap1b (kelch like ECH associated protein 1b): implicated via orthology, IEA based on KEAP1 (Hsa)
- ephx5: implicated via orthology, IEA based on EPHX1 (Hsa)
- ccn2a: marker via orthology, IEA based on Ccn2 (Rno)
- hdac8: marker via orthology, IEA based on HDAC8 (Hsa)
- htr2ab: implicated via orthology, IEA based on HTR2A (Hsa)
- cxcr3.2: marker via orthology, IEA based on CXCR3 (Hsa)
- fkbp5: implicated via orthology, IEA based on FKBP5 (Hsa)
- hp: marker via orthology, IEA based on HP (Hsa)
- keap1a: implicated via orthology, IEA based on KEAP1 (Hsa)
- c3a.3: marker via orthology, IEA based on C3 (Hsa)
- clca1: implicated via orthology, IEA based on CLCA1 (Hsa) | marker via orthology, IEA based on CLCA1 (Hsa)
- c3a.2: marker via orthology, IEA based on C3 (Hsa)
- mhc2dab: implicated via orthology, IEA based on HLA-DPB1 (Hsa)
- ccl35.2: marker via orthology, IEA based on CCL4 (Hsa), CCL5 (Hsa)
- ccl38.1: marker via orthology, IEA based on CCL2 (Hsa), CCL7 (Hsa), CCL8 (Hsa)
- ireb2: marker via orthology, IEA based on IREB2 (Hsa) | implicated via orthology, IEA based on IREB2 (Hsa)
- glcci1a: implicated via orthology, IEA based on GLCCI1 (Hsa)
- vegfaa: marker via orthology, IEA based on VEGFA (Hsa), Vegfa (Rno)
- kdr: marker via orthology, IEA based on KDR (Hsa)
- cyba: implicated via orthology, IEA based on CYBA (Hsa)
- gstm.1: implicated via orthology, IEA based on GSTM1 (Hsa) | marker via orthology, IEA based on GSTM1 (Hsa)
- ctssl: marker via orthology, IEA based on CTSS (Hsa) | implicated via orthology, IEA based on CTSS (Hsa)
- hspa4b: marker via orthology, IEA based on HSPA4 (Hsa)
- cyp2r1: implicated via orthology, IEA based on CYP2R1 (Hsa)
- egfra: marker via orthology, IEA based on EGFR (Hsa), Egfr (Rno)
- rnasel3: marker via orthology, IEA based on ANG (Hsa)
- chrna7a: implicated via orthology, IEA based on CHRNA7 (Hsa)
- il12ba: implicated via orthology, IEA based on IL12B (Hsa)
- hbl1: marker via orthology, IEA based on MBL2 (Hsa)
- chrm3b: implicated via orthology, IEA based on CHRM3 (Hsa)
- mhc2dcb: implicated via orthology, IEA based on HLA-DPB1 (Hsa)
- grin2bb: implicated via orthology, IEA based on GRIN2B (Hsa)
- plaub: implicated via orthology, IEA based on Plau (Rno) | marker via orthology, IEA based on PLAU (Hsa)
- adipoqa (adiponectin, C1Q and collagen domain containing, a): marker via orthology, IEA based on ADIPOQ (Hsa)
- c3b.2: marker via orthology, IEA based on C3 (Hsa)
- nqo1: implicated via orthology, IEA based on NQO1 (Hsa)
- cxcl11.1: marker via orthology, IEA based on CXCL11 (Hsa)
- cxcl11.4: marker via orthology, IEA based on CXCL11 (Hsa)
- chia.2: marker via orthology, IEA based on CHIT1 (Hsa)
- serpine1: marker via orthology, IEA based on SERPINE1 (Hsa), Serpine1 (Rno)
- rorab: implicated via orthology, IEA based on RORA (Hsa)
- adam19a: implicated via orthology, IEA based on ADAM33 (Hsa)
- c3b.1 (complement C3b, tandem duplicate 1): marker via orthology, IEA based on C3 (Hsa)
- nos1: marker via orthology, IEA based on NOS1 (Hsa)
- slc6a4b: implicated via orthology, IEA based on SLC6A4 (Hsa)
- ephx1: implicated via orthology, IEA based on EPHX1 (Hsa)
- hhip: implicated via orthology, IEA based on HHIP (Hsa)
- crp5: marker via orthology, IEA based on CRP (Hsa)
- hmox1b: implicated via orthology, IEA based on HMOX1 (Hsa)
- sod3a: implicated via orthology, IEA based on SOD3 (Hsa)
- lepb: marker via orthology, IEA based on LEP (Hsa) | implicated via orthology, IEA based on LEP (Hsa)
- abcc1: marker via orthology, IEA based on ABCC1 (Hsa)
- icam3: marker via orthology, IEA based on ICAM1 (Hsa), Icam1 (Rno)
- gzma: marker via orthology, IEA based on GZMA (Hsa)
- maptb: implicated via orthology, IEA based on MAPT (Hsa)
- ctss2.1: implicated via orthology, IEA based on CTSS (Hsa) | marker via orthology, IEA based on CTSS (Hsa)
- sele: marker via orthology, IEA based on SELP (Hsa)
- ccl38.6 (chemokine (C-C motif) ligand 38, duplicate 6): marker via orthology, IEA based on CCL11 (Hsa), CCL2 (Hsa), CCL7 (Hsa), CCL8 (Hsa); IEA based on CCL11 (Hsa)
- tnfrsf1b: marker via orthology, IEA based on TNFRSF1B (Hsa)
- cat (catalase): marker via orthology, IEA based on CAT (Hsa)
- ptger2b: implicated via orthology, IEA based on PTGER2 (Hsa)
- cxcl11.6: marker via orthology, IEA based on CXCL11 (Hsa)
- hbl2: marker via orthology, IEA based on MBL2 (Hsa)
- trpa1b: implicated via orthology, IEA based on TRPA1 (Hsa)
- ptgs2b: marker via orthology, IEA based on PTGS2 (Hsa)
- cftr: implicated via orthology, IEA based on CFTR (Hsa)
- ccr2: marker via orthology, IEA based on CCR5 (Hsa)
- elnb: implicated via orthology, IEA based on ELN (Hsa)
- chrna5: implicated via orthology, IEA based on CHRNA5 (Hsa)
- nfe2l2b: implicated via orthology, IEA based on NFE2L2 (Hsa)
- pid1 (phosphotyrosine interaction domain containing 1): marker via orthology, IEA based on PID1 (Hsa) | implicated via orthology, IEA based on PID1 (Hsa)
- gstm.2: implicated via orthology, IEA based on GSTM1 (Hsa) | marker via orthology, IEA based on GSTM1 (Hsa)
- il15: marker via orthology, IEA based on IL15 (Hsa)
- tnfb: implicated via orthology, IEA based on TNF (Hsa)
- slc6a4a: implicated via orthology, IEA based on SLC6A4 (Hsa)
- il17a/f3: marker via orthology, IEA based on IL17A (Hsa), IL17F (Hsa), Il17a (Rno), Il17f (Rno)
- slc22a21: marker via orthology, IEA based on Slc22a4 (Rno), Slc22a5 (Rno)
- f2rl1.1: implicated via orthology, IEA based on F2RL1 (Hsa)
- si:ch73-208g10.1: marker via orthology, IEA based on Icam1 (Rno)
- hsp70.1: implicated via orthology, IEA based on HSPA1A (Hsa)
- il12bb: implicated via orthology, IEA based on IL12B (Hsa)
- mbl2: marker via orthology, IEA based on SFTPD (Hsa); IEA based on MBL2 (Hsa) | implicated via orthology, IEA based on SFTPD (Hsa); IEA based on MBL2 (Hsa), SFTPD (Hsa)
- serpine2: implicated via orthology, IEA based on SERPINE2 (Hsa)
- lrrc32 (leucine rich repeat containing 32): marker via orthology, IEA based on LRRC32 (Hsa)
- crp7: marker via orthology, IEA based on CRP (Hsa)
- si:ch211-226m16.2: marker via orthology, IEA based on CHI3L1 (Hsa)
- il12rb2 (interleukin 12 receptor subunit beta 2a): implicated via orthology, IEA based on IL12RB2 (Hsa)
- lrp1ba: implicated via orthology, IEA based on LRP1B (Hsa)
- slc22a5: marker via orthology, IEA based on Slc22a4 (Rno), Slc22a5 (Rno)
- tnfa: implicated via orthology, IEA based on TNF (Hsa)
- il1b: implicated via orthology, IEA based on IL1B (Hsa)
- si:dkey-78a14.4: implicated via orthology, IEA based on NAT2 (Hsa)
- adrb1: implicated via orthology, IEA based on ADRB1 (Hsa)
- pon1: marker via orthology, IEA based on PON1 (Hsa)
- crhr1: implicated via orthology, IEA based on CRHR1 (Hsa)
- ccr11.1: marker via orthology, IEA based on CCR3 (Hsa), CCR5 (Hsa)
- ccl35.1: marker via orthology, IEA based on CCL4 (Hsa), CCL5 (Hsa)
- chia.3: marker via orthology, IEA based on CHIT1 (Hsa)
- zgc:101040: implicated via orthology, IEA based on NAT2 (Hsa)
- smad4a: marker via orthology, IEA based on Smad4 (Rno)
- c5: marker via orthology, IEA based on C5 (Hsa)
- il16: marker via orthology, IEA based on IL16 (Hsa)
- casp3a: marker via orthology, IEA based on Casp3 (Rno)
- cyp27b1: implicated via orthology, IEA based on CYP27B1 (Hsa)
- f2rl1.2: implicated via orthology, IEA based on F2RL1 (Hsa)
- bambia (BMP and activin membrane bound inhibitor a): marker via orthology, IEA based on BAMBI (Hsa)
- cd28: implicated via orthology, IEA based on CTLA4 (Hsa) | marker via orthology, IEA based on CD28 (Hsa), CTLA4 (Hsa)
- cst3: marker via orthology, IEA based on CST3 (Hsa)
- hmox1a: marker via orthology, IEA based on Hmox1 (Rno) | implicated via orthology, IEA based on HMOX1 (Hsa)
- il13ra1: implicated via orthology, IEA based on IL13RA1 (Hsa)
- mapta: implicated via orthology, IEA based on MAPT (Hsa)
- fas: marker via orthology, IEA based on Fas (Rno)
- bambib (BMP and activin membrane bound inhibitor b): marker via orthology, IEA based on BAMBI (Hsa)
- si:rp71-1f1.5 (si:rp71-1f1.5): implicated via orthology, IEA based on NAT2 (Hsa)
- tnfrsf1a: marker via orthology, IEA based on TNFRSF1A (Hsa)
- slc22a4: marker via orthology, IEA based on Slc22a4 (Rno), Slc22a5 (Rno)
- mhc2dbb: implicated via orthology, IEA based on HLA-DPB1 (Hsa)
- sox5: implicated via orthology, IEA based on SOX5 (Hsa)
- fam13a: implicated via orthology, IEA based on FAM13A (Hsa)
- hsp70l: implicated via orthology, IEA based on HSPA1A (Hsa)
- hspa4a: marker via orthology, IEA based on HSPA4 (Hsa)
- xrcc5: implicated via orthology, IEA based on XRCC5 (Hsa)
- zgc:174259: implicated via orthology, IEA based on SERPINA3 (Hsa)
- tgfb1b: marker via orthology, IEA based on TGFB1 (Hsa) | implicated via orthology, IEA based on TGFB1 (Hsa)
- serpina7: implicated via orthology, IEA based on SERPINA3 (Hsa)
- il13: implicated via orthology, IEA based on IL13 (Hsa)
- nos2b: marker via orthology, IEA based on NOS2 (Hsa) | implicated via orthology, IEA based on Nos2 (Rno)
- mcamb: marker via orthology, IEA based on MCAM (Hsa)
- casp8: marker via orthology, IEA based on Casp8 (Rno)
- gstt1a: implicated via orthology, IEA based on GSTT1 (Hsa)
- gzm3.2: marker via orthology, IEA based on CMA1 (Hsa), GZMB (Hsa)
- ntf3: marker via orthology, IEA based on NTF3 (Hsa)
- si:cabz01093077.1: marker via orthology, IEA based on CCR3 (Hsa)
- ccl39.6: marker via orthology, IEA based on CCL22 (Hsa)
- col1a1a: marker via orthology, IEA based on COL1A1 (Hsa)
- chrna3: implicated via orthology, IEA based on CHRNA3 (Hsa)
- si:zfos-411a11.2: implicated via orthology, IEA based on CYP2E1 (Hsa)
- il17a/f1: marker via orthology, IEA based on IL17A (Hsa), IL17F (Hsa), Il17a (Rno), Il17f (Rno)
- c3a.4: marker via orthology, IEA based on C3 (Hsa)
- apcs: marker via orthology, IEA based on CRP (Hsa)
- egr1: marker via orthology, IEA based on EGR1 (Hsa)
- adipoqb: marker via orthology, IEA based on ADIPOQ (Hsa)
- caspb: marker via orthology, IEA based on Casp12 (Rno)
- c3a.1: marker via orthology, IEA based on C3 (Hsa)
- chrm3a: implicated via orthology, IEA based on CHRM3 (Hsa)
- csmd1a: implicated via orthology, IEA based on CSMD1 (Hsa)
- mpx: marker via orthology, IEA based on MPO (Hsa); IEA based on Mpo (Rno)
- smad4b: marker via orthology, IEA based on Smad4 (Rno)
- il1rl1: marker via orthology, IEA based on IL1RL1 (Hsa)
- cd86: implicated via orthology, IEA based on CD86 (Hsa) | marker via orthology, IEA based on CD86 (Hsa)
- mmp9: implicated via orthology, IEA based on MMP9 (Hsa) | marker via orthology, IEA based on MMP9 (Hsa), Mmp9 (Rno)
- grik5: implicated via orthology, IEA based on GRIK5 (Hsa)
- il17a/f2: marker via orthology, IEA based on Il17a (Rno)
- nfe2l2a: implicated via orthology, IEA based on NFE2L2 (Hsa) | marker via orthology, IEA based on Nfe2l2 (Rno)
- crp4: marker via orthology, IEA based on CRP (Hsa)
- faim2a: marker via orthology, IEA based on Faim2 (Rno)
- gc: implicated via orthology, IEA based on GC (Hsa)
- cxcl11.8 (C-X-C motif chemokine ligand 11, tandem duplicate 8): marker via orthology, IEA based on CXCL11 (Hsa)
- ppargc1a: marker via orthology, IEA based on PPARGC1A (Hsa)
- tlr4ba (toll-like receptor 4b, duplicate a): implicated via orthology, IEA based on TLR4 (Hsa) | marker via orthology, IEA based on TLR4 (Hsa)
- grin2ba: implicated via orthology, IEA based on GRIN2B (Hsa)
- mapk8a: marker via orthology, IEA based on MAPK8 (Hsa)
- adam9b: marker via orthology, IEA based on ADAM9 (Hsa)
- gsr: implicated via orthology, IEA based on GSR (Hsa)
- mcama: marker via orthology, IEA based on MCAM (Hsa)
- csmd1b: implicated via orthology, IEA based on CSMD1 (Hsa)
- col1a1b: marker via orthology, IEA based on COL1A1 (Hsa)
- zgc:103601: implicated via orthology, IEA based on NAT2 (Hsa)
- cxcl11.5: marker via orthology, IEA based on CXCL11 (Hsa)
- gstp1.1: implicated via orthology, IEA based on GSTP1 (Hsa)
- cxcl11.7: marker via orthology, IEA based on CXCL11 (Hsa)
- hbba2: marker via orthology, IEA based on HBB (Hsa)
- cd40: marker via orthology, IEA based on CD40 (Hsa)
- il10 (interleukin 10): marker via orthology, IEA based on Il10 (Rno)
- selp: marker via orthology, IEA based on SELP (Hsa)
- hykk.1 (hydroxylysine kinase, tandem duplicate 1): implicated via orthology, IEA based on HYKK (Hsa)
- mapk8b: marker via orthology, IEA based on MAPK8 (Hsa)
- fto: implicated via orthology, IEA based on FTO (Hsa)
- bcl2l1: marker via orthology, IEA based on BCL2L1 (Hsa)
- flt1: marker via orthology, IEA based on FLT1 (Hsa)
- zgc:113828: implicated via orthology, IEA based on SERPINA3 (Hsa); IEA based on SERPINA1 (Hsa), SERPINA3 (Hsa) | marker via orthology, IEA based on SERPINA3 (Hsa)
- ctss1: marker via orthology, IEA based on CTSS (Hsa) | implicated via orthology, IEA based on CTSS (Hsa)
- mir126a: marker via orthology, IEA based on MIR126 (Hsa)
- plaua: implicated via orthology, IEA based on Plau (Rno) | marker via orthology, IEA based on PLAU (Hsa)
- adrb2b: implicated via orthology, IEA based on ADRB2 (Hsa) | marker via orthology, IEA based on ADRB2 (Hsa)
- erbb3a: marker via orthology, IEA based on Erbb3 (Rno)
- stat1a: marker via orthology, IEA based on Stat4 (Rno)
- elna: implicated via orthology, IEA based on ELN (Hsa)
- caspa: marker via orthology, IEA based on Casp12 (Rno)
- htr2aa: implicated via orthology, IEA based on HTR2A (Hsa)
- si:dkey-247m21.3: implicated via orthology, IEA based on Htr4 (Mmu)
- si:dkey-78a14.5: implicated via orthology, IEA based on NAT2 (Hsa)
- roraa (RAR-related orphan receptor A, paralog a): implicated via orthology, IEA based on RORA (Hsa)
- prnpa: implicated via orthology, IEA based on PRNP (Hsa)
- polr2a: implicated via orthology, IEA based on POLR2A (Hsa)
- cyp2y3: implicated via orthology, IEA based on CYP2E1 (Hsa)
- edn1: implicated via orthology, IEA based on EDN1 (Hsa)
- c3a.6: marker via orthology, IEA based on C3 (Hsa)
- nos2a: marker via orthology, IEA based on NOS2 (Hsa) | implicated via orthology, IEA based on Nos2 (Rno)
- erbb3b: marker via orthology, IEA based on Erbb3 (Rno)
- ctss2.2: implicated via orthology, IEA based on CTSS (Hsa) | marker via orthology, IEA based on CTSS (Hsa)
- smpd3: marker via orthology, IEA based on Smpd3 (Rno)
- faslg: marker via orthology, IEA based on Faslg (Rno)
- chia.1: marker via orthology, IEA based on CHIT1 (Hsa)
- crp6: marker via orthology, IEA based on CRP (Hsa)
- il1fma: implicated via orthology, IEA based on IL1RN (Hsa)
- si:dkey-63b1.1: implicated via orthology, IEA based on BDKRB2 (Hsa)
- cxcr3.1: marker via orthology, IEA based on CXCR3 (Hsa)
- hsp70.3: implicated via orthology, IEA based on HSPA1A (Hsa)
- hbl4 (hexose-binding lectin 4): marker via orthology, IEA based on MBL2 (Hsa)
- cxcl8b.3: marker via orthology, IEA based on CXCL1 (Hsa)
- ly6m5: marker via orthology, IEA based on Plaur (Rno)
- gstcd: implicated via orthology, IEA based on GSTCD (Hsa)
- rnasel2: marker via orthology, IEA based on ANG (Hsa)
- map2k4a: marker via orthology, IEA based on MAP2K4 (Hsa)
- adam9a: marker via orthology, IEA based on ADAM9 (Hsa)
- ntrk1: marker via orthology, IEA based on NTRK1 (Hsa)
- ace: implicated via orthology, IEA based on ACE (Hsa)
- epx: marker via orthology, IEA based on Mpo (Rno); IEA based on MPO (Hsa)
- lepr: marker via orthology, IEA based on LEPR (Hsa) | implicated via orthology, IEA based on LEPR (Hsa)
- gstt1b: implicated via orthology, IEA based on GSTT1 (Hsa)
- cxcl11.3: marker via orthology, IEA based on CXCL11 (Hsa)
- chia.4: marker via orthology, IEA based on CHIT1 (Hsa)
- nod1: marker via orthology, IEA based on NOD1 (Hsa)
- ptgs2a: marker via orthology, IEA based on PTGS2 (Hsa)
- map2k4b: marker via orthology, IEA based on MAP2K4 (Hsa)
- caspbl: marker via orthology, IEA based on Casp12 (Rno)
- c5ar1: marker via orthology, IEA based on C5AR1 (Hsa)
- mhc2d8.45b1: implicated via orthology, IEA based on HLA-DPB1 (Hsa)
- egfrb: marker via orthology, IEA based on EGFR (Hsa)
- crp3: marker via orthology, IEA based on CRP (Hsa)
- tns1a: marker via orthology, IEA based on TNS1 (Hsa)
- il6: marker via orthology, IEA based on IL6 (Hsa)
- hspa1b: implicated via orthology, IEA based on HSPA1A (Hsa)
- serpina1: implicated via orthology, IEA based on SERPINA3 (Hsa); IEA based on SERPINA1 (Hsa), SERPINA3 (Hsa) | marker via orthology, IEA based on SERPINA3 (Hsa)
- trpa1a: implicated via orthology, IEA based on TRPA1 (Hsa)
- htr4: implicated via orthology, IEA based on HTR4 (Hsa), Htr4 (Mmu)
- sftpbb: implicated via orthology, IEA based on SFTPB (Hsa)
- cxcr3.3: marker via orthology, IEA based on CXCR3 (Hsa)
- adcy2a: implicated via orthology, IEA based on ADCY2 (Hsa)
- sod3b (superoxide dismutase 3, extracellular b): implicated via orthology, IEA based on SOD3 (Hsa)
- zgc:174260: implicated via orthology, IEA based on SERPINA3 (Hsa)
- hykk.2: implicated via orthology, IEA based on HYKK (Hsa)
- serpina1l: marker via orthology, IEA based on SERPINA3 (Hsa) | implicated via orthology, IEA based on SERPINA3 (Hsa); IEA based on SERPINA1 (Hsa), SERPINA3 (Hsa)
- nr3c1: marker via orthology, IEA based on NR3C1 (Hsa)
- mhc2dgb: implicated via orthology, IEA based on HLA-DPB1 (Hsa)
- tns1b: marker via orthology, IEA based on TNS1 (Hsa)
- vegfab: marker via orthology, IEA based on VEGFA (Hsa), Vegfa (Rno)
- chia.5 (chitinase, acidic.5): marker via orthology, IEA based on CHIT1 (Hsa)
- clca5.2: implicated via orthology, IEA based on CLCA1 (Hsa) | marker via orthology, IEA based on CLCA1 (Hsa)
- adcy2b: implicated via orthology, IEA based on ADCY2 (Hsa)
- bnip3: marker via orthology, IEA based on Bnip3 (Rno)
- adrb2a: implicated via orthology, IEA based on ADRB2 (Hsa) | marker via orthology, IEA based on ADRB2 (Hsa)
- rtel1: implicated via orthology, IEA based on RTEL1 (Hsa)
- casp3b: marker via orthology, IEA based on Casp3 (Rno)
- tgfb1a: implicated via orthology, IEA based on TGFB1 (Hsa); IEA based on TGFB1 (Hsa), Tgfb1 (Rno) | marker via orthology, IEA based on TGFB1 (Hsa)
- f2: marker via orthology, IEA based on F2 (Hsa)
- si:ch211-186e20.7 (si:ch211-186e20.7): implicated via orthology, IEA based on SERPINA3 (Hsa)
- muc5d: marker via orthology, IEA based on MUC5AC (Hsa), MUC5B (Hsa)
- cyp1a: implicated via orthology, IEA based on CYP1A1 (Hsa), CYP1A2 (Hsa); IEA based on CYP1A1 (Hsa)
- pde4d: implicated via orthology, IEA based on PDE4D (Hsa)
- tmem18: implicated via orthology, IEA based on TMEM18 (Hsa)
- nod2: implicated via orthology, IEA based on NOD2 (Hsa)
- gstp1.2: implicated via orthology, IEA based on GSTP1 (Hsa)
- bdkrb2: implicated via orthology, IEA based on BDKRB2 (Hsa)
- lrp1bb: implicated via orthology, IEA based on LRP1B (Hsa)
- lepa: marker via orthology, IEA based on LEP (Hsa) | implicated via orthology, IEA based on LEP (Hsa)
- cxcr2: marker via orthology, IEA based on CXCR2 (Hsa)

Further genes annotated to more specific terms (23):
bloc1s6 clptm1l csf3a csf3b ednraa ednrab fstl1a fstl1b fut8a fut8b gclc ins insb itgb6 jun kl mmp2 mus81 nfkbiab plagl2 ptmaa ptmab smo
